# TG(18:0/20:4(8Z,11Z,14Z,17Z)/20:4(8Z,11Z,14Z,17Z))

Organism: Homo sapiens
Source: Harmonizome dataset HMDB Metabolites of Enzymes
Set type: metabolite
Association: protein-metabolite associations by manual literature curation
Measurement: association by literature curation

Genes (34):
APOA1, APOA4, APOA5, APOB, APOC3, APOE, CD36, CEL, CES1, CETP, CPT1A, CPT1B, CPT2, DGAT1, DGAT2, LIPA, LIPC, LIPE, LIPF, LIPG, LPL, MGLL, MOGAT1, MOGAT2, MOGAT3,
MTTP, P4HB, PLB1, PNLIP, PNLIPRP1, PNLIPRP2, PNPLA3, PNPLA4, SLC27A1

Link: http://www.hmdb.ca/metabolites/HMDB45365
